DAGLA
Homo sapiens, miEAA, miRTarBase mature

microRNAs (2):
- hsa-miR-335-5p
- hsa-miR-127-3p
